Organism: Drosophila melanogaster
Source: Alliance of Genome Resources disease annotations
Evidence codes: IEA electronic annotation

Associated genes (1):
- gry (gryzun): implicated via orthology, IEA based on TRAPPC11 (Hsa), trappc11 (Dre)

Disease: autosomal recessive limb-girdle muscular dystrophy type 2S
An autosomal recessive limb-girdle muscular dystrophy that has material basis in homozygous mutation in the TRAPPC11 gene on chromosome 4q35.
Identifier: DOID:0110287
Synonyms: AUTOSOMAL RECESSIVE LIMB-GIRDLE MUSCULAR DYSTROPHY TYPE R18; LGMD2S; LGMDR18; limb-girdle muscular dystrophy, autosomal recessive 18; limb-girdle muscular dystrophy, type 2S; TRAPPC11-RELATED CONDITION
Parent terms: is a autosomal recessive limb-girdle muscular dystrophy
